Organism: Mus musculus
Source: TransmiR v3, literature

Activated microRNAs (1):
- mmu-mir-25: C2C12, ChIP, Luciferase reporter assay; PMID 29518009

Transcription factor: Tfap2a (transcription factor AP-2, alpha)
